response to ecdysone
Drosophila melanogaster, Gene Ontology annotations

Any process that results in a change in state or activity of a cell or an organism (in terms of movement, secretion, enzyme production, gene expression, etc.) as a result of a ecdysone stimulus.

Identifier: GO:0035075
Parent terms: is a response to sterol; is a response to alcohol; is a response to ketone
Child terms with annotated genes: cellular response to ecdysone (15)
Aspect: biological process
Evidence codes: IDA direct assay; IEA electronic annotation; IGI genetic interaction; IMP mutant phenotype; ISS sequence or structural similarity; TAS traceable author statement

Genes annotated directly (29):
- ash2 (absent, small, or homeotic discs 2): involved in, IDA PMID:23197473
- bel (belle): involved in, IMP PMID:24374353
- br (broad): involved in, IMP PMID:11900466
- BRWD3 (BRWD3): involved in, IMP PMID:24374353
- CTCF (CTCF): involved in, IDA PMID:28366641
- DopEcR (Dopamine/Ecdysteroid receptor): involved in, IDA PMID:15987944
- EcR (Ecdysone receptor): involved in, IMP PMID:21981918
- Eip75B (Ecdysone-induced protein 75B): involved in, IMP PMID:21981918; IEA
- ftz-f1 (ftz transcription factor 1): involved in, TAS PMID:10882130
- hfw (halfway): involved in, IMP PMID:15189568
- hid (head involution defective): involved in, IMP PMID:10882130
- Idh3b (Isocitrate dehydrogenase 3b): involved in, IMP PMID:17679695
- Kr-h1 (Kruppel homolog 1): involved in, IMP PMID:10772791; IMP PMID:17562531
- kto (kohtalo): involved in, IMP PMID:24374353
- l(3)psg2 (lethal (3) persistent salivary gland 2): involved in, IMP PMID:24374353
- MED24 (Mediator complex subunit 24): involved in, IGI with Eip74EF PMID:24374353
- Nup98-96 (Nucleoporin 98-96kD): involved in, IDA PMID:28366641
- Pak (p21-activated kinase): involved in, IMP PMID:24374353
- ph-p (polyhomeotic proximal): involved in, IMP PMID:16495309
- Ptp52F (Protein tyrosine phosphatase 52F): involved in, IDA PMID:24550005
- rept (reptin): involved in, IMP PMID:24374353
- rig (rigor mortis): involved in, IMP PMID:14645129
- rpr (reaper): involved in, IMP PMID:10882130
- su(Hw) (suppressor of Hairy wing): involved in, IDA PMID:28366641
- swi2 (swi2): involved in, ISS PMID:15189568
- Trf2 (TATA box binding protein-related factor 2): involved in, IMP PMID:17948312
- Trl (Trithorax-like): involved in, IDA PMID:28366641
- trr (trithorax-related): involved in, IDA PMID:23197473
- usp (ultraspiracle): involved in, IMP PMID:21981918

Further genes annotated to more specific terms (11):
lncRNA:let7C, TP53INP, mir-965, Oatp74D, Blimp-1, Utx, Sec13, mir-125, Set2, mir-let7, mir-100
